Small Intestinal Neuroendocrine Tumor
Homo sapiens, DisGeNET, all sources

UMLS: C3272528
Class: Neoplastic Process

Score below 0.1, mostly text-mined (6):
CHGA MRC1 MAP2K7 SST MIR200A MIR96
